visceral heterotaxy 9
Homo sapiens, Alliance of Genome Resources disease annotations

A visceral heterotaxy that is characterized by randomization of organ laterality, resulting in defects such as situs inversus and dextrocardia and that has material basis in homozygous mutation in the MNS1 gene on chromosome 15q21.

Identifier: DOID:0051023
Synonyms: autosomal visceral heterotaxy-9 with male infertility; HTX9; Visceral Heterotaxy 9, Autosomal
Parent terms: is a autosomal recessive disease; is a male infertility; is a Visceroatrial Heterotaxy, Autosomal Recessive
Evidence codes: IAGP association of genotype and phenotype

Associated genes (1):
- MNS1 (meiosis specific nuclear structural 1): implicated, IAGP
